cell adhesion involved in heart morphogenesis
Drosophila melanogaster, Gene Ontology annotations

The attachment of a cell, either to another cell or to an underlying substrate such as the extracellular matrix, via cell adhesion molecules that contributes to the shaping of the heart.

Identifier: GO:0061343
Parent terms: is a cell adhesion; part of heart morphogenesis
Aspect: biological process
Evidence codes: IBA biological aspect of ancestor; IEA electronic annotation; IMP mutant phenotype

Genes annotated directly (12):
- Cont (Contactin): involved in, IMP PMID:19000835; IEA
- cora (coracle): involved in, IMP PMID:19000835
- Galphao (G protein alpha subunit o): involved in, IMP PMID:19000835
- Gbeta13F (G protein beta subunit 13F): involved in, IMP PMID:19000835
- Ggamma1 (G protein gamma subunit 1): involved in, IMP PMID:19000835
- Gli (Gliotactin): involved in, IMP PMID:19000835
- Lac (Lachesin): involved in, IMP PMID:19000835
- Nrg (Neuroglian): involved in, IMP PMID:19000835; IEA
- nrv2 (nervana 2): involved in, IMP PMID:19000835
- Nrx-IV (Neurexin IV): involved in, IMP PMID:19000835
- prc (pericardin): involved in, IMP PMID:19000835; IBA
- sinu (sinuous): involved in, IMP PMID:19000835
